Set: spred2
Organism: Homo sapiens
Source: Harmonizome dataset GeneRIF Biological Term Annotations
Set type: biological term
Association: gene-biological term associations from literature-supported statements describing functions of genes
Measurement: association by literature curation
sprouty-related, EVH1 domain containing 2. SPRED2 is a member of the Sprouty (see SPRY1; MIM 602465)/SPRED family of proteins that regulate growth factor-induced activation of the MAP kinase cascade (see MAPK1; MIM 176948) (Nonami et al., 2004 [PubMed 15465815]).[supplied by OMIM, Mar 2008] (NCBI Entrez Gene Database, 200734)

Genes (8):
SPRED1, TGFB1, SPRED2, ATXN3, PLAUR, CBL, LGALS1, NBR1
